# congenital myasthenic syndrome 3C

Organism: Homo sapiens
Source: Rat Genome Database disease ontology annotations
Evidence codes: IAGP association of genotype and phenotype

A congenital myasthenic syndrome characterized by autosomal recessive inheritance of postsynaptic neuromuscular junction defects, low amplitude of the miniature endplate potential and current, and early-onset muscle weakness that has material basis in compound heterozygous mutation in the CHRND gene on chromosome 2q37.

Genes annotated directly (1):
- CHRND (cholinergic receptor nicotinic delta subunit): IAGP from ClinVar; IAGP from OMIM; IAGP from ClinVar PMID:11435464; 4 more

Identifier: DOID:0110664
Synonyms: CMS3C; congenital myasthenic syndrome 3C associated with acetylcholine receptor deficiency
Parent terms: is a autosomal recessive disease; is a congenital myasthenic syndrome
